Phc1 (polyhomeotic 1)
Mus musculus, TransmiR v3, ChIP-seq

Level 1: binding at a predicted promoter (134):
- mmu-mir-669k
- mmu-mir-669m-1
- mmu-mir-483
- mmu-mir-466f-2
- mmu-mir-7243
- mmu-mir-466f-3
- mmu-mir-1231
- mmu-mir-669o
- mmu-mir-9-3
- mmu-mir-467a-4
- mmu-mir-135b
- mmu-mir-467b
- mmu-mir-9b-3
- mmu-mir-149
- mmu-mir-6241
- mmu-mir-346
- mmu-mir-297c
- mmu-mir-669m-2
- mmu-mir-551b
- mmu-mir-467d
- mmu-mir-466n
- mmu-mir-466f-1
- mmu-mir-6374
- mmu-mir-196b
- mmu-mir-467a-7
- mmu-mir-694
- mmu-mir-467a-1
- mmu-mir-1895
- mmu-mir-1199
- mmu-mir-669g
- mmu-mir-9718
- mmu-mir-669a-8
- mmu-mir-669a-6
- mmu-mir-466b-5
- mmu-mir-6405
- mmu-mir-669a-4
- mmu-mir-669h
- mmu-mir-467c
- mmu-mir-7025
- mmu-mir-467e
- mmu-mir-101c
- mmu-mir-669a-1
- mmu-mir-466c-2
- mmu-mir-8106
- mmu-mir-6387
- mmu-mir-383
- mmu-mir-21c
- mmu-mir-669b
- mmu-mir-669e
- mmu-mir-297a-3
- mmu-mir-467a-2
- mmu-mir-6403
- mmu-mir-6236
- mmu-mir-466b-6
- mmu-mir-5129
- mmu-mir-9b-1
- mmu-mir-467a-8
- mmu-mir-504
- mmu-mir-466c-1
- mmu-mir-669c
- mmu-mir-466b-4
- mmu-mir-669a-2
- mmu-mir-5131
- mmu-mir-669a-12
- mmu-mir-6939
- mmu-mir-466g
- mmu-mir-669p-1
- mmu-mir-5126
- mmu-mir-9-1
- mmu-mir-218-2
- mmu-mir-466m
- mmu-mir-3075
- mmu-mir-5130
- mmu-mir-3081
- mmu-mir-669l
- mmu-mir-669i
- mmu-mir-466o
- mmu-mir-12194
- mmu-mir-466b-2
- mmu-mir-669a-11
- mmu-mir-669a-9
- mmu-mir-5709
- mmu-mir-466b-8
- mmu-mir-467a-9
- mmu-mir-1932
- mmu-mir-8104
- mmu-mir-466a
- mmu-mir-669d
- mmu-mir-12201
- mmu-mir-466d
- mmu-mir-466c-3
- mmu-mir-669a-7
- mmu-mir-467a-5
- mmu-mir-129b
- mmu-mir-5120
- mmu-mir-690
- mmu-mir-669a-3
- mmu-mir-3967
- mmu-mir-467a-10
- mmu-mir-466e
- mmu-mir-466h
- mmu-mir-466b-7
- mmu-mir-486a
- mmu-mir-466p
- mmu-mir-466b-1
- mmu-mir-340
- mmu-mir-21b
- mmu-mir-466l
- mmu-mir-467a-6
- mmu-mir-297a-2
- mmu-mir-3093
- mmu-mir-7041
- mmu-mir-297a-4
- mmu-mir-455
- mmu-mir-669f
- mmu-mir-669j
- mmu-mir-3104
- mmu-mir-669a-10
- mmu-mir-7687
- mmu-mir-203b
- mmu-mir-3067
- mmu-mir-1903
- mmu-mir-669p-2
- mmu-mir-124-2
- mmu-mir-12205
- mmu-mir-12200
- mmu-mir-297b
- mmu-mir-669a-5
- mmu-mir-124b
- mmu-mir-1901
- mmu-mir-466b-3
- mmu-mir-669d-2
- mmu-mir-12203
- mmu-mir-467a-3

Level 2: binding at a promoter supported by high-throughput data (36):
mmu-mir-592, mmu-mir-1247, mmu-mir-7044, mmu-let-7c-2, mmu-mir-449b, mmu-mir-763, mmu-mir-3106, mmu-mir-203, mmu-mir-3108, mmu-mir-7057, mmu-mir-1224, mmu-mir-124-3, mmu-mir-343, mmu-mir-8116, mmu-mir-6973b, mmu-mir-7056, mmu-let-7b, mmu-mir-10b, mmu-mir-181d, mmu-mir-7231, mmu-mir-449c, mmu-mir-5046, mmu-mir-6919, mmu-mir-5101, mmu-mir-3473f,
mmu-mir-8095, mmu-mir-155, mmu-mir-691, mmu-mir-181c, mmu-mir-449a, mmu-mir-876, mmu-mir-375, mmu-mir-5710, mmu-mir-7080, mmu-mir-873a, mmu-mir-193a
